Organism: Mus musculus
Source: MouseCyc, ConsensusPathDB

Genes (4):
Oat, Arg2, Aldh4a1, Arg1

Pathway: arginine degradation I (arginase pathway)
